Organism: Mus musculus
Source: Mouse Genome Informatics, Mammalian Phenotype annotations of single-gene genotypes

Genes whose perturbation gives this phenotype (4):
- Ptgs1 (prostaglandin-endoperoxide synthase 1): Ptgs1<tm1Unc>/Ptgs1<tm1Unc> PMID:15883230
- Mas1 (MAS1 proto-oncogene, G protein-coupled receptor): Mas1<tm1Bdr>/Mas1<tm1Bdr> PMID:19262461
- Cyp4a14 (cytochrome P450, family 4, subfamily a, polypeptide 14): Cyp4a14<tm1Jhc>/Cyp4a14<tm1Jhc> PMID:11320253
- Agtr2 (angiotensin II receptor, type 2): Agtr2<tm1Tin>/Y PMID:10620200; Agtr2<tm1Tin>/Agtr2<tm1Tin> PMID:10620200

Phenotype: increased renal vascular resistance
greater than the normal force opposing blood flow in the kidney blood vessels
Identifier: MP:0005531
Parent terms: is a abnormal renal vascular resistance
